Organism: Danio rerio
Source: FishEnrichr library GO Biological Process GeneRIF Predicted zscore
Set type: genes predicted for the term from their co-expression with genes already linked to it

Genes (97):
ajuba akap12b amotl2a apela arf1 arf5 asb11 aurka bmp2b brd2a ccnd1 ccne1 cdc25b cdk9 cdt1 cenpw ctcf cxcr4a cyp26a1 ddx27 ddx39ab dhfr dhx16 dkc1 dtl
dvl2 eif4ebp3l elavl1a esco2 etv4 ezh2 fbl fgfr1a foxa3 foxh1 foxi1 gdf3 gpc4 gspt1l hcfc1a hdac1 her7 id1 kri1 lbr mapk14a metap2b mych nanog ncaph
nipblb nolc1 nop10 nucleolin panx1a pcdh18b pcna pip5k1aa plrg1 pou5f3 prim1 rac1a rap1aa rarab ror2 ryk sae1 sall4 sfrp1a slc16a1b slc43a1a smad5 smarca4a smo snai1a
snu13b snw1 sox11a sox11b sox19a sox3 sp5l ssrp1a stm tbx16 tbxta tdgf1 tor1 tp53 ttk uhrf1 vangl2 vgll4l vox vrtn wls ybx1

Gene set: otic vesicle formation (GO:0030916)
